Organism: Homo sapiens
Source: Enrichr library Rummagene transcription factors
Set type: gene sets mined from supplementary tables of open-access papers
Resource: https://rummagene.com/

Genes (36):
- ATP13A3 (ATPase 13A3)
- C6 (complement C6)
- CXCL10 (C-X-C motif chemokine ligand 10)
- DEFB103A (defensin beta 103A)
- DEFB103B (defensin beta 103B)
- FCGR3A (Fc gamma receptor IIIa)
- FCGR3B (Fc gamma receptor IIIb)
- FIBIN (fin bud initiation factor homolog)
- GABRR3 (gamma-aminobutyric acid type A receptor subunit rho3)
- KIF18B (kinesin family member 18B)
- KREMEN2 (kringle containing transmembrane protein 2)
- LILRA1 (leukocyte immunoglobulin like receptor A1)
- LILRA2 (leukocyte immunoglobulin like receptor A2)
- LILRA3 (leukocyte immunoglobulin like receptor A3)
- LILRA4 (leukocyte immunoglobulin like receptor A4)
- LILRA6 (leukocyte immunoglobulin like receptor A6)
- LILRB1 (leukocyte immunoglobulin like receptor B1)
- LILRB2 (leukocyte immunoglobulin like receptor B2)
- LILRB5 (leukocyte immunoglobulin like receptor B5)
- MOSMO (modulator of smoothened)
- MYO1A (myosin IA)
- NKX3-1 (NK3 homeobox 1)
- NOP56 (NOP56 ribonucleoprotein)
- PCDHGA4 (protocadherin gamma subfamily A, 4)
- PLA2G2D (phospholipase A2 group IID)
- PLXDC2 (plexin domain containing 2)
- POLR3C (RNA polymerase III subunit C)
- PRSS21 (serine protease 21)
- PSMD11 (proteasome 26S subunit, non-ATPase 11)
- PTPRG (protein tyrosine phosphatase receptor type G)
- SGTB (small glutamine rich tetratricopeptide repeat co-chaperone beta)
- SIRPB1 (signal regulatory protein beta 1)
- SIRPG (signal regulatory protein gamma)
- STAC3 (SH3 and cysteine rich domain 3)
- TBX15 (T-box transcription factor 15)
- UNC13A (unc-13 homolog A)

Gene set: PMC10363146-41598 2023 38681 MOESM1 ESM.pdf-466-HMGA2 HMGA2
Study: PMC10363146
